GO term: acetylcholine binding
Species: Danio rerio
Database: Gene Ontology annotations
Description: Binding to acetylcholine, an acetic acid ester of the organic base choline that functions as a neurotransmitter, released at the synapses of parasympathetic nerves and at neuromuscular junctions.
Identifier: GO:0042166
Parent terms: is a cation binding
Aspect: molecular function
Evidence codes: IMP mutant phenotype

Genes annotated directly (1):
- chrna1 (cholinergic receptor nicotinic alpha 1 subunit): contributes to, IMP PMID:22674269
